Set: Polymicrogyria, Bilateral Frontoparietal
Species: Homo sapiens
Database: Harmonizome dataset DisGeNET Gene-Disease Associations
Link: https://www.disgenet.org/browser/0/1/0/C1847352
Set type: disease
Association: gene-disease associations curated from genetic association studies
Measurement: genetic association by data aggregation from genome-wide association and other genetic association studies

Genes (13):
- ADGRG1 (adhesion G protein-coupled receptor G1)
- LPAR3 (lysophosphatidic acid receptor 3)
- MRGPRX4 (MAS related GPR family member X4)
- GPR151 (G protein-coupled receptor 151)
- FZD4 (frizzled class receptor 4)
- GPRC6A (G protein-coupled receptor class C group 6 member A)
- KATNIP (katanin interacting protein)
- MRGPRX1 (MAS related GPR family member X1)
- OXER1 (oxoeicosanoid receptor 1)
- LGR6 (leucine rich repeat containing G protein-coupled receptor 6)
- MRGPRX3 (MAS related GPR family member X3)
- GPRC5D (G protein-coupled receptor class C group 5 member D)
- GPRC5C (G protein-coupled receptor class C group 5 member C)
